Disease: Eiken syndrome
Species: Mus musculus
Database: Alliance of Genome Resources disease annotations
Description: A bone development disease characterized by severely delayed ossification primarily of the epiphyses, pelvis, hands, and feet and abnormal bone modeling of the hands and feet that has material basis in homozygous or compound heterozygous mutation in the PTHR1 gene on chromosome 3p21.31.
Identifier: DOID:0111732
Synonyms: bone modeling defect of hands and feet; Eiken skeletal dysplasia
Parent terms: is a autosomal recessive disease; is a osteochondrodysplasia; is a Congenital Foot Deformities; is a Congenital Hand Deformities
Evidence codes: IEA electronic annotation

Associated genes (1):
- Pth1r (parathyroid hormone 1 receptor): implicated via orthology, IEA based on PTH1R (Hsa)
